Organism: Rattus norvegicus
Source: Gene Ontology annotations
Aspect: biological process
Evidence codes: IEA electronic annotation; ISO sequence orthology

Genes annotated directly (2):
- Mlf1 (myeloid leukemia factor 1): involved in, IEA; ISO
- Flt3 (Fms related receptor tyrosine kinase 3): acts upstream of or within, ISO | involved in, ISO

Genes annotated directly: acts upstream of or within, ISO (5):
- Tet2 (tet methylcytosine dioxygenase 2)
- Jam3 (junctional adhesion molecule 3)
- Kit (KIT proto-oncogene receptor tyrosine kinase)
- Braf (B-Raf proto-oncogene, serine/threonine kinase)
- Runx1 (RUNX family transcription factor 1)

GO term: myeloid progenitor cell differentiation
The process in which a precursor cell type acquires the specialized features of a myeloid progenitor cell. Myeloid progenitor cells include progenitor cells for any of the myeloid lineages.
Identifier: GO:0002318
Parent terms: is a hematopoietic progenitor cell differentiation
